Transcription factor: Lyl1 (lymphoblastomic leukemia 1)
Species: Mus musculus
Database: TransmiR v3, ChIP-seq

Level 1: binding at a predicted promoter (29):
- mmu-mir-1941
- mmu-mir-874
- mmu-mir-6912
- mmu-mir-202
- mmu-mir-6957
- mmu-mir-7037
- mmu-mir-101c
- mmu-mir-7686
- mmu-mir-26b
- mmu-mir-2861
- mmu-mir-6345
- mmu-mir-504
- mmu-mir-7094-2
- mmu-mir-6961
- mmu-mir-142a
- mmu-mir-6913
- mmu-mir-6989
- mmu-mir-126a
- mmu-mir-6902
- mmu-mir-3960
- mmu-mir-7687
- mmu-mir-6236
- mmu-mir-705
- mmu-mir-345
- mmu-mir-7063
- mmu-mir-8115
- mmu-mir-6376
- mmu-mir-5135
- mmu-mir-7047

Level 2: binding at a promoter supported by high-throughput data (10):
mmu-mir-1966, mmu-mir-223, mmu-mir-29a, mmu-mir-29b-1, mmu-mir-3112, mmu-mir-6903, mmu-mir-6949, mmu-mir-7024, mmu-mir-7676-1, mmu-mir-7676-2
